Organism: Bos taurus
Source: Gene Ontology annotations
Aspect: biological process
Evidence codes: IEA electronic annotation

Genes annotated directly: involved in, IEA (4):
- MBL2 (mannose binding lectin 2)
- SYK (spleen associated tyrosine kinase)
- LBP (lipopolysaccharide binding protein)
- CLEC7A (C-type lectin domain containing 7A)

Further genes annotated to more specific terms (18):
- LY96 (lymphocyte antigen 96)
- TLR4 (toll like receptor 4)
- TNIP2 (TNFAIP3 interacting protein 2)
- S100A14 (S100 calcium binding protein A14)
- NMI (N-myc and STAT interactor)
- TICAM2 (TIR domain containing adaptor molecule 2)
- TBK1 (TANK binding kinase 1)
- ECSIT (ECSIT signaling integrator)
- RELA (RELA proto-oncogene, NF-kB subunit)
- IRAK1 (interleukin 1 receptor associated kinase 1)
- MYD88 (MYD88 innate immune signal transduction adaptor)
- TRAF6 (TNF receptor associated factor 6)
- PRKCE (protein kinase C epsilon)
- TIRAP (TIR domain containing adaptor protein)
- TICAM1 (TIR domain containing adaptor molecule 1)
- CD14 (CD14 molecule)
- RAB11FIP2 (RAB11 family interacting protein 2)
- RIPK2 (receptor interacting serine/threonine kinase 2)

GO term: cell surface pattern recognition receptor signaling pathway
The series of molecular signals initiated by a ligand binding to a cell surface pattern recognition receptor (PRR). PRRs bind pathogen-associated molecular pattern (PAMPs), structures conserved among microbial species.
Identifier: GO:0002752
Synonyms: cell surface PAMP receptor signaling pathway; cell surface pathogen receptor signaling pathway; cell surface pattern recognition receptor signalling pathway; cell surface PRR signaling pathway
Parent terms: is a innate immune response activating cell surface receptor signaling pathway; is a pattern recognition receptor signaling pathway
Child terms with annotated genes: cell surface toll-like receptor signaling pathway (18)
